Cockayne syndrome type 2
Homo sapiens, Orphanet rare diseases and associated genes

Identifier: ORPHA:90322
Parent terms: is a Cockayne syndrome

Associated genes (3):
- ERCC1 (ERCC excision repair 1, endonuclease non-catalytic subunit): disease-causing germline mutation(s), PMID:23623389
- ERCC6 (ERCC excision repair 6, chromatin remodeling factor): disease-causing germline mutation(s) (loss of function), PMID:20301516
- ERCC8 (ERCC excision repair 8, CSA ubiquitin ligase complex subunit): disease-causing germline mutation(s), PMID:20301516
